microRNA set: anterior/posterior axon guidance (GO:0033564)
Species: Mus musculus
Database: miEAA, GO Annotations indirect mature

microRNAs (30):
mmu-miR-144-3p mmu-miR-5127 mmu-miR-5046 mmu-miR-466a-3p mmu-miR-329-3p mmu-miR-466o-3p mmu-miR-24-3p mmu-miR-669m-3p mmu-miR-466m-3p mmu-miR-466i-3p mmu-miR-362-3p mmu-miR-1b-5p mmu-miR-467g mmu-miR-1903 mmu-miR-9-5p mmu-miR-297b-3p mmu-miR-425-5p mmu-miR-466q mmu-miR-320-3p mmu-miR-466f-3p mmu-miR-150-5p mmu-miR-328-3p mmu-miR-30e-5p mmu-miR-151-3p mmu-miR-5101
mmu-miR-466n-3p mmu-miR-149-5p mmu-miR-466d-3p mmu-miR-15a-5p mmu-miR-466e-3p
